# ICX5609092

Organism: Homo sapiens
Source: Probes & Drugs

Targets (6):
- ALDH1A1 (aldehyde dehydrogenase 1 family member A1): biochemical pActivity 4.4
- CLK4 (CDC like kinase 4): biochemical pActivity 5.6
- CYP1A2 (cytochrome P450 family 1 subfamily A member 2): biochemical pActivity 6.4
- CYP3A4 (cytochrome P450 family 3 subfamily A member 4): biochemical pActivity 4.9
- LMNA (lamin A/C): biochemical pActivity 4.65
- TSHR (thyroid stimulating hormone receptor): biochemical pActivity 5.2
